# cervix development

Organism: Macaca mulatta
Source: Gene Ontology annotations
Aspect: biological process
Evidence codes: IEA electronic annotation

The reproductive developmental process whose specific outcome is the progression of the cervix over time, from its formation to the mature structure.

Genes annotated directly (1):
- LHX1 (LIM homeobox 1): involved in, IEA

Identifier: GO:0060067
Parent terms: is a reproductive structure development; is a animal gross anatomical part developmental process
